Pathway: Inositol Metabolism
Species: Homo sapiens
Database: PathWhiz, Enrichment Map gene sets
Identifier: PW088354

Genes (20):
- PLCD1 (phospholipase C delta 1)
- MIOX (myo-inositol oxygenase)
- BPNT1 (3'(2'), 5'-bisphosphate nucleotidase 1)
- MINPP1 (multiple inositol-polyphosphate phosphatase 1)
- INPP4A (inositol polyphosphate-4-phosphatase type I A)
- ITPKA (inositol-trisphosphate 3-kinase A)
- IPPK (inositol-pentakisphosphate 2-kinase)
- ISYNA1 (inositol-3-phosphate synthase 1)
- BECN1 (beclin 1)
- ITPK1 (inositol-tetrakisphosphate 1-kinase)
- IPMK (inositol polyphosphate multikinase)
- AMBRA1 (autophagy and beclin 1 regulator 1)
- PIK3R4 (phosphoinositide-3-kinase regulatory subunit 4)
- INPP5J (inositol polyphosphate-5-phosphatase J)
- PIK3C3 (phosphatidylinositol 3-kinase catalytic subunit type 3)
- PTPMT1 (protein tyrosine phosphatase mitochondrial 1)
- CCT3 (chaperonin containing TCP1 subunit 3)
- VAC14 (VAC14 component of PIKFYVE complex)
- IMPA1 (inositol monophosphatase 1)
- SACM1L (SAC1 like phosphatidylinositide phosphatase)
